Phenotype: decreased urine glucose level
Species: Mus musculus
Database: Mouse Genome Informatics, Mammalian Phenotype annotations of single-gene genotypes
Description: a reduced amount of glucose in the urine compared to the normal state
Identifier: MP:0003870
Synonyms: reduced urine glucose level
Parent terms: is a abnormal urine glucose level

Genes whose perturbation gives this phenotype (4):
- Hsf2 (heat shock factor 2): Hsf2<tm1b(KOMP)Wtsi>/Hsf2<tm1b(KOMP)Wtsi>
- Myh1 (myosin, heavy polypeptide 1, skeletal muscle, adult): Myh1<tm1b(KOMP)Wtsi>/Myh1<tm1b(KOMP)Wtsi>
- Scarb2 (scavenger receptor class B, member 2): Scarb2<tm1Psa>/Scarb2<tm1Psa> PMID:12620969
- Scube3 (signal peptide, CUB domain, EGF-like 3): Scube3<m1Mhda>/Scube3<m1Mhda> PMID:27815347
